dorsal pancreatic duct of pancreas tail
Mus musculus, Alliance of Genome Resources curated wild-type expression

Identifier: EMAPA:17512
Synonyms: dorsal pancreatic duct of tail of pancreas
Parent terms: part of tail of pancreas; part of dorsal pancreatic duct
Aspect: anatomical structure

Genes expressed here (2):
- Dll1 (delta like canonical Notch ligand 1): (TS23, RNA in situ) PMID:10842072
- Notch2 (notch 2): (TS23, RNA in situ) PMID:10842072
